GOBP_EXTRINSIC_APOPTOTIC_SIGNALING_PATHWAY
Homo sapiens, MSigDB 2026.2.Hs, GO biological process

extrinsic apoptotic signaling pathway

Exact source: GO:0097191

Members (182):
TRAF1, IL12A, DAXX, HTRA2, PEA15, APP, IFI27, ITGAV, BLOC1S2, SIAH2, FEM1B, TRAF2, LGALS3, ATF3, TMC8, PELI3, MAP2K5, AGT, SIVA1, IL1A, FASLG, PPP2R1B, GPX1, ARHGEF2, SPI1,
FAIM, FYN, GDNF, IGF1, G0S2, GABARAP, NGF, GPER1, GSTP1, TNFRSF10B, TNFAIP3, BCL2L1, IL1B, TNF, TNFSF14, TGFB2, TLR6, SCG2, ACVR1, MCL1, CASP7, NGFR, DIABLO, MAPK7, BIRC6,
PARK7, TGFBR1, SERPINE1, FGA, TNFRSF10A, PMAIP1, GSK3A, TRADD, RNF41, MOAP1, PYCARD, AKT1, TNFSF12, SNAI2, TNFRSF12A, CAV1, CRADD, CASP8, TGFB1, FGFR3, TLR4, DDX3X, THBS1, PF4, NRG1,
DAB2IP, RELA, PRNP, IFI6, IL6R, HSPA1A, P2RX7, GATA1, KLF4, HIPK1, CFLAR, BMP4, ACVR1B, HYAL2, UNC5B, BCL10, SMAD3, TMBIM1, TERT, PHIP, RET, PML, SH3RF1, ITM2C, HSPA1B,
WWOX, RNF34, LTB, HTT, LTBR, FAS, SRC, NOL3, CSF2, NRP1, DDX47, CYLD, GSK3B, JAK2, BIRC3, NFKBIZ, BCL2L10, ERBB3, CASP2, AR, TRAF5, DEPTOR, ZMYND11, LTA, MADD,
MIR221, DEDD, SFRP1, CD40LG, TNFSF11, BIRC2, RIPK1, ZDHHC3, TNFRSF1A, DELE1, AGTR2, ACSL5, FGG, FAIM2, BAG3, BCL2, PAK2, BAK1, MIR222, TNFSF15, MIR142, SFRP2, ICAM1, GRINA, PSME3,
INHBA, CD27, SMAD4, MIR199A1, BCL2A1, BCL2L14, ITGA6, BOK, STX4, HMOX1, CASP8AP2, SP100, CD70, BMP5, BRCA1, NOS3, RFFL, CIB1, DEDD2, IFNG, BAD, PDPK1, BCL2L2, BAX, BID,
FADD, TCF7L2, TNFSF10, FGB, SCRT2, MLLT11, TNFRSF1B
